Curated Gene Ontology annotations of one organism (part 1 of 4)
Evidence codes: EXP inferred from experiment; IC inferred by curator; IDA direct assay; IGI genetic interaction; IMP mutant phenotype; IPI physical interaction; ISS sequence or structural similarity; TAS traceable author statement

BRCA1-A complex (cellular component, GO:0070531)
- Babam2 (BRISC and BRCA1-A complex member 2): part of, ISS

BRISC complex (cellular component, GO:0070552)
- Babam2: part of, ISS

COPI-coated vesicle (cellular component, GO:0030137)
- TMED10 (Transmembrane emp24 domain-containing protein 10): located in, ISS

Cajal body (cellular component, GO:0015030)
- Wrap53 (Telomerase Cajal body protein 1): located in, ISS

CatSper complex (cellular component, GO:0036128)
- HSPA2 (Heat shock-related 70 kDa protein 2): part of, ISS

GAIT complex (cellular component, GO:0097452)
- GAPDH (Glyceraldehyde-3-phosphate dehydrogenase): part of, ISS

Golgi apparatus (cellular component, GO:0005794)
- HRAS (GTPase HRas): located in, ISS
- PRNP (Major prion protein): located in, ISS
- ABCB6 (ATP-binding cassette sub-family B member 6): located in, ISS
- ADRB2 (Beta-2 adrenergic receptor): located in, ISS
- CALU (Calumenin): located in, ISS
- CD36 (Platelet glycoprotein 4): located in, ISS
- MTTP (Microsomal triglyceride transfer protein large subunit): located in, ISS
- RAB3B (Ras-related protein Rab-3B): located in, ISS

Golgi membrane (cellular component, GO:0000139)
- ABCB6: located in, ISS
- RAB2A (Ras-related protein Rab-2A): located in, ISS
- TMED10: located in, EXP PMID:9382861; located in, EXP PMID:9527489

Hrd1p ubiquitin ligase ERAD-L complex (cellular component, GO:0000839)
- Sel1l (Protein sel-1 homolog 1): part of, ISS

MLL1 complex (cellular component, GO:0071339)
- TAF1 (Transcription initiation factor TFIID subunit 1): part of, ISS
- HCFC1 (Host cell factor 1): part of, ISS

Set1C/COMPASS complex (cellular component, GO:0048188)
- HCFC1: part of, ISS

Z disc (cellular component, GO:0030018)
- DES (Desmin): located in, ISS

acrosomal vesicle (cellular component, GO:0001669)
- TEKT3 (Tektin-3): located in, ISS

actin cytoskeleton (cellular component, GO:0015629)
- DGKH (Diacylglycerol kinase eta): located in, ISS
- ACTB (Actin, cytoplasmic 1): located in, ISS

activin A complex (cellular component, GO:0043509)
- inhba (Inhibin beta A chain): part of, ISS

apical plasma membrane (cellular component, GO:0016324)
- EZR (Ezrin): located in, ISS
- PLET1 (Placenta-expressed transcript 1 protein): located in, ISS
- CD44 (CD44 antigen): located in, ISS

axon (cellular component, GO:0030424)
- VIM (Vimentin): located in, ISS
- ALDH1A1 (Aldehyde dehydrogenase 1A1): located in, ISS

axonemal A tubule inner sheath (cellular component, GO:0160111)
- TEKT2 (Tektin-2): is active in, ISS
- TEKT3: is active in, ISS

axonemal microtubule (cellular component, GO:0005879)
- TEKT2: located in, ISS
- TEKT3: located in, ISS

basolateral plasma membrane (cellular component, GO:0016323)
- EZR: located in, ISS
- SLC16A7 (Monocarboxylate transporter 2): located in, IDA PMID:7829520

bicellular tight junction (cellular component, GO:0005923)
- RAB13 (Ras-related protein Rab-13): located in, ISS

brush border membrane (cellular component, GO:0031526)
- CD36: located in, ISS

cell periphery (cellular component, GO:0071944)
- C9DFG2 (C1q domain-containing protein): located in, ISS

cell projection (cellular component, GO:0042995)
- CD44: located in, ISS

cell surface (cellular component, GO:0009986)
- PHB1 (Prohibitin 1): located in, ISS
- C9DFG2: located in, ISS

cell tip (cellular component, GO:0051286)
- DES: located in, ISS

centrosome (cellular component, GO:0005813)
- ODF2 (Outer dense fiber protein 2): located in, ISS
- CCNB1 (G2/mitotic-specific cyclin-B1): located in, ISS
- TP53 (Cellular tumor antigen p53): located in, ISS

cerebellar mossy fiber (cellular component, GO:0044300)
- NFIB (Nuclear factor 1 B-type): located in, ISS

chaperonin-containing T-complex (cellular component, GO:0005832)
- CCT2 (T-complex protein 1 subunit beta): part of, ISS
- TCP1 (T-complex protein 1 subunit alpha): part of, ISS

chromatoid body (cellular component, GO:0033391)
- BMAL1 (Basic helix-loop-helix ARNT-like protein 1): located in, ISS

chromosome (cellular component, GO:0005694)
- SYCP1 (Synaptonemal complex protein 1): located in, ISS
- Wrap53: located in, ISS
- CDK2AP1 (Cyclin-dependent kinase 2-associated protein 1): located in, ISS
- SYCP3 (Synaptonemal complex protein 3): located in, EXP PMID:7876343; located in, ISS
- RCC1 (Regulator of chromosome condensation): located in, ISS

chromosome, centromeric region (cellular component, GO:0000775)
- SYCP3: located in, ISS

cyclin-dependent protein kinase holoenzyme complex (cellular component, GO:0000307)
- CCNA2 (Cyclin-A2): part of, ISS

cytoplasm (cellular component, GO:0005737)
- MT2 (Metallothionein-2): located in, ISS
- PARK7 (Parkinson disease protein 7 homolog): located in, ISS
- GSTP1 (Glutathione S-transferase P): located in, ISS
- CCT2: located in, ISS
- Ak1 (Adenylate kinase isoenzyme 1): located in, ISS
- DGKH: located in, ISS
- UBE2I (SUMO-conjugating enzyme UBC9): located in, ISS
- HSPD1 (60 kDa heat shock protein, mitochondrial): located in, ISS
- Aars1 (Alanine--tRNA ligase, cytoplasmic): is active in, ISS
- ADH1 (Alcohol dehydrogenase 1): located in, ISS
- AANAT (Serotonin N-acetyltransferase): located in, ISS
- ATP6V1A (V-type proton ATPase catalytic subunit A): located in, ISS
- DHFR (Dihydrofolate reductase): located in, ISS
- GNPDA1 (Glucosamine-6-phosphate deaminase 1): located in, ISS
- CRYAB (Alpha-crystallin B chain): located in, ISS
- RRM2 (Ribonucleoside-diphosphate reductase subunit M2): located in, ISS
- HSPA9 (Stress-70 protein, mitochondrial): located in, ISS
- ENO1 (Alpha-enolase): located in, ISS
- HCFC1: located in, ISS
- CAD (Multifunctional protein CAD): located in, IDA PMID:15890648
- CRYAA (Alpha-crystallin A chain): located in, ISS
- Q3Y524 (Protein Wnt): located in, ISS
- MSP (Male-specific submandibular salivary gland protein): located in, IDA PMID:23453961
- Babam2: located in, ISS
- RPS15 (Small ribosomal subunit protein uS19): located in, ISS
- Hipk2 (Homeodomain-interacting protein kinase 2): located in, ISS
- HSPA4L (Heat shock 70 kDa protein 4L): located in, ISS
- UBL5 (Ubiquitin-like protein 5): located in, ISS
- CLU (Clusterin): located in, ISS
- RPS4X (Small ribosomal subunit protein eS4): located in, ISS
- GAPDHS (Glyceraldehyde-3-phosphate dehydrogenase, testis-specific): located in, ISS
- CCNB1: located in, ISS
- PHB1: located in, ISS
- IGHMBP2 (DNA-binding protein SMUBP-2): located in, ISS; located in, EXP PMID:7665561
- GAPDH: located in, ISS
- ETF1 (Eukaryotic peptide chain release factor subunit 1): located in, ISS
- VIM: located in, ISS
- APOBEC1 (C->U-editing enzyme APOBEC-1): located in, ISS
- ESR1 (Estrogen receptor): located in, ISS
- Ace (Angiotensin-converting enzyme): located in, ISS
- CYP1A1 (Cytochrome P450 1A1): located in, ISS
- PRDX5 (Peroxiredoxin-5, mitochondrial): located in, ISS
- LPO (Lactoperoxidase): located in, ISS
- HARS1 (Histidine--tRNA ligase, cytoplasmic): located in, ISS
- CASP7 (Caspase-7): is active in, ISS
- RPS24 (Small ribosomal subunit protein eS24): located in, ISS
- LAP3 (Cytosol aminopeptidase): located in, ISS
- SLC16A7: located in, ISS
- DES: located in, ISS
- TP53: located in, ISS
- CASP3 (Caspase-3): located in, ISS
- CCNA2: located in, ISS
- PRDX6 (Peroxiredoxin-6): located in, ISS
- ADRA1B (Alpha-1B adrenergic receptor): located in, ISS
- KRT8 (Keratin, type II cytoskeletal 8): located in, ISS
- HSPA5 (Endoplasmic reticulum chaperone BiP): located in, ISS
- RCC1: located in, ISS
- MDM2 (E3 ubiquitin-protein ligase Mdm2): located in, ISS
- p15INK4b (p15INK4b cyclin-dependent kinase inhibitor): located in, ISS
- GRK2 (G protein-coupled receptor kinase 2): located in, ISS
- BMAL1: located in, ISS
- TCF3 (Transcription factor E2-alpha): located in, ISS

cytoplasmic microtubule (cellular component, GO:0005881)
- DCXR (L-xylulose reductase): located in, ISS

cytoplasmic stress granule (cellular component, GO:0010494)
- Hipk2: located in, ISS

cytoplasmic vesicle (cellular component, GO:0031410)
- RAB13: located in, ISS

cytoplasmic vesicle membrane (cellular component, GO:0030659)
- RAB13: located in, ISS
- KCNJ4 (Inward rectifier potassium channel 4): located in, ISS

cytoskeleton (cellular component, GO:0005856)
- ACTB: located in, ISS

cytosol (cellular component, GO:0005829)
- PARK7: located in, ISS
- ALOX5 (Polyunsaturated fatty acid 5-lipoxygenase): located in, ISS
- CAD: located in, IDA PMID:15890648
- CLU: located in, ISS
- GAPDH: located in, ISS
- ALDH1A1: located in, ISS
- CASP7: is active in, ISS
- HSPA5: located in, ISS
- FGF1 (Fibroblast growth factor 1): located in, ISS

dense body (cellular component, GO:0097433)
- ACTB: located in, ISS

early endosome (cellular component, GO:0005769)
- ADRB2: located in, ISS
- ERBB2 (Receptor tyrosine-protein kinase erbB-2): located in, ISS

early endosome membrane (cellular component, GO:0031901)
- ABCB6: located in, ISS

egg coat (cellular component, GO:0035805)
- ZP3 (Zona pellucida sperm-binding protein 3): located in, ISS

endocytic vesicle (cellular component, GO:0030139)
- RAB13: located in, ISS

endolysosome membrane (cellular component, GO:0036020)
- ABCB6: located in, ISS

endoplasmic reticulum (cellular component, GO:0005783)
- PARK7: located in, ISS
- HMGCR (3-hydroxy-3-methylglutaryl-coenzyme A reductase): located in, ISS
- CLU: located in, ISS
- PDIA3 (Protein disulfide-isomerase A3): located in, ISS
- AMBP (Protein AMBP): located in, ISS
- C9DFG2: located in, ISS
- TP53: located in, ISS
- HSD3B2 (3 beta-hydroxysteroid dehydrogenase/Delta 5-->4-isomerase type 2): located in, ISS
- ENTPD5 (Ectonucleoside triphosphate diphosphohydrolase 5): located in, ISS; part of, ISS
- Srd5a3 (Polyprenal reductase): located in, ISS
- Sel1l: located in, ISS
- A5X380 (B-cell receptor-associated protein): located in, IDA PMID:18555783
- MTTP: located in, ISS

endoplasmic reticulum lumen (cellular component, GO:0005788)
- PDIA3: located in, ISS
- HSPA5: located in, ISS
- HSP90B1 (Endoplasmin): located in, ISS

endoplasmic reticulum membrane (cellular component, GO:0005789)
- CYP1A2 (Cytochrome P450 1A2): located in, ISS
- SCD (Stearoyl-CoA desaturase): located in, ISS
- ABCB6: located in, ISS
- HMGCR: located in, ISS
- CYP1A1: located in, ISS
- CALU: located in, ISS
- HSD3B2: located in, ISS
- CYP17A1 (Steroid 17-alpha-hydroxylase/17,20 lyase): located in, ISS
- Srd5a3: located in, ISS
- CNX (Calnexin): located in, ISS
- RAB2A: located in, ISS
- Sel1l: located in, ISS
- CYP2E1 (Cytochrome P450 2E1): located in, ISS
- TMED10: located in, ISS

endoplasmic reticulum-Golgi intermediate compartment (cellular component, GO:0005793)
- TMED10: located in, ISS

endoplasmic reticulum-Golgi intermediate compartment membrane (cellular component, GO:0033116)
- RAB2A: located in, ISS
- TMED10: located in, ISS

endosome membrane (cellular component, GO:0010008)
- ABCB6: located in, ISS

extracellular matrix (cellular component, GO:0031012)
- Q9ERB7 (Transforming growth factor beta-2 proprotein): located in, ISS
- ZP3: located in, ISS

extracellular region (cellular component, GO:0005576)
- Q9ERB7: located in, ISS
- LGALS3BP (Galectin-3-binding protein): located in, ISS
- CETP (Cholesteryl ester transfer protein): located in, ISS
- Q9Z1I7 (Aphrodisin): located in, IDA PMID:9867863
- ZP3: located in, ISS
- AMBP: located in, ISS
- Q3YBN2 (Tear acid lipase-like protein): located in, IDA (produced by CL:0001817) PMID:17141562
- Ace: is active in, ISS; located in, ISS
- SDC1 (Syndecan-1): located in, ISS
- FLP (Female-specific lacrimal gland protein): located in, IDA (produced by CL:0001817) PMID:15950295; located in, IDA (produced by CL:0001817) PMID:7887957
- CRYAB: located in, ISS
- FGL1 (Fibrinogen-like protein 1): located in, ISS
- CGA (Glycoprotein hormones alpha chain): located in, ISS
- MSP: located in, IDA (part of saliva) PMID:15950295; located in, IDA (part of CL:0001836) PMID:10561587
- inhba: located in, ISS
- CLU: located in, ISS
- APOC1 (Apolipoprotein C-I): located in, ISS
- TAC1 (Protachykinin-1): located in, ISS
- SAA2 (Serum amyloid A-2 protein): located in, ISS
- GCG (Pro-glucagon): located in, ISS
- PENK (Proenkephalin-A): located in, ISS
- CALU: located in, ISS
- LPO: located in, IDA (produced by CL:0001817) PMID:16469299
- CASP7: is active in, ISS
- C9DFG2: located in, ISS
- CD44: located in, ISS
- IFNG (Interferon gamma): located in, ISS
- ENTPD5: located in, ISS
- IAPP (Islet amyloid polypeptide): located in, ISS
- FGF1: located in, ISS
- GNRH1 (Progonadoliberin-1): located in, ISS
- SAA3 (Serum amyloid A-3 protein): located in, ISS

focal adhesion (cellular component, GO:0005925)
- ACTB: located in, ISS

follicle-stimulating hormone complex (cellular component, GO:0016914)
- CGA: part of, ISS

gamma-secretase complex (cellular component, GO:0070765)
- TMED10: part of, ISS

hemidesmosome (cellular component, GO:0030056)
- COL17A1 (Collagen alpha-1(XVII) chain): located in, ISS

histone acetyltransferase complex (cellular component, GO:0000123)
- HCFC1: part of, ISS

inhibin A complex (cellular component, GO:0043512)
- inhba: part of, ISS

insulin-responsive compartment (cellular component, GO:0032593)
- RAB13: located in, ISS

intercalated disc (cellular component, GO:0014704)
- DES: located in, ISS

intermediate filament (cellular component, GO:0005882)
- VIM: located in, ISS

intracellular membrane-bounded organelle (cellular component, GO:0043231)
- CLU: located in, ISS
- HSPA5: located in, IDA PMID:12446677

keratin filament (cellular component, GO:0045095)
- KRT8: located in, ISS

lamellipodium (cellular component, GO:0030027)
- RAB13: located in, ISS

lamellipodium membrane (cellular component, GO:0031258)
- CD44: located in, ISS

late endosome membrane (cellular component, GO:0031902)
- ABCB6: located in, ISS

lateral element (cellular component, GO:0000800)
- SYCP3: located in, ISS

lateral plasma membrane (cellular component, GO:0016328)
- RAB13: located in, ISS

lysosomal membrane (cellular component, GO:0005765)
- ATP6V1A: is active in, ISS
- ABCB6: located in, ISS

lysosome (cellular component, GO:0005764)
- ATP6V1A: located in, ISS
- CRYAB: located in, ISS
- PRDX6: located in, ISS

matrix side of mitochondrial inner membrane (cellular component, GO:0099617)
- BDH1 (D-beta-hydroxybutyrate dehydrogenase, mitochondrial): located in, ISS

meiotic spindle (cellular component, GO:0072687)
- HSPA2: located in, ISS

melanosome (cellular component, GO:0042470)
- PDIA6 (Protein disulfide-isomerase A6): located in, ISS
- PDIA3: located in, ISS
- HSPA5: located in, ISS
- RAB2A: located in, ISS
- TMED10: located in, ISS
- HSP90B1: located in, ISS

melanosome membrane (cellular component, GO:0033162)
- ABCB6: located in, ISS

membrane (cellular component, GO:0016020)
- FSHR (Follicle-stimulating hormone receptor): located in, ISS
- SCD: located in, ISS
- CACNA1D (Voltage-dependent L-type calcium channel subunit alpha-1D): located in, ISS
- VDAC2 (Non-selective voltage-gated ion channel VDAC2): located in, ISS
- CD36: located in, ISS

membrane raft (cellular component, GO:0045121)
- PARK7: located in, ISS
- PRNP: colocalizes with, ISS
- CD36: located in, ISS

microtubule cytoskeleton (cellular component, GO:0015630)
- GAPDH: located in, ISS

microtubule organizing center (cellular component, GO:0005815)
- TEKT2: located in, ISS

microvillus (cellular component, GO:0005902)
- EZR: located in, ISS
- CD44: located in, ISS

microvillus membrane (cellular component, GO:0031528)
- EZR: located in, ISS

mitochondrial inner membrane (cellular component, GO:0005743)
- NDUFS1 (NADH-ubiquinone oxidoreductase 75 kDa subunit, mitochondrial): located in, ISS
- CYP11A1 (Cholesterol side-chain cleavage enzyme, mitochondrial): located in, ISS
- SDHA (Succinate dehydrogenase [ubiquinone] flavoprotein subunit, mitochondrial): located in, ISS
- CYP11B2 (Cytochrome P450 11B2, mitochondrial): located in, ISS
- IMMT (MICOS complex subunit MIC60): located in, ISS
- NDUFS2 (NADH dehydrogenase [ubiquinone] iron-sulfur protein 2, mitochondrial): located in, ISS
- CLU: located in, ISS
- UQCRC1 (Cytochrome b-c1 complex subunit 1, mitochondrial): located in, ISS
- AMBP: located in, ISS
- PHB1: located in, ISS
- UCP1 (Mitochondrial brown fat uncoupling protein 1): located in, ISS
- CYP1A1: located in, ISS
- ATP5F1B (ATP synthase F(1) complex catalytic subunit beta, mitochondrial): located in, ISS
- NDUFS3 (NADH dehydrogenase [ubiquinone] iron-sulfur protein 3, mitochondrial): located in, ISS
- BDH1: located in, ISS
- CYP11B1 (Cytochrome P450 11B1, mitochondrial): located in, ISS
- CYP2E1: located in, ISS

mitochondrial matrix (cellular component, GO:0005759)
- OGDH (2-oxoglutarate dehydrogenase, mitochondrial): located in, ISS
- PDHB (Pyruvate dehydrogenase E1 component subunit beta, mitochondrial): located in, ISS
- HSPD1: located in, ISS
- DLAT (Dihydrolipoyllysine-residue acetyltransferase component of pyruvate dehydrogenase complex, mitochondrial): located in, ISS
- HSPA9: located in, ISS
- DLD (Dihydrolipoyl dehydrogenase, mitochondrial): located in, ISS
- DLST (Dihydrolipoyllysine-residue succinyltransferase component of 2-oxoglutarate dehydrogenase complex, mitochondrial): located in, ISS
- STAR (Steroidogenic acute regulatory protein, mitochondrial): located in, ISS
- TP53: located in, ISS
- BDH1: located in, ISS
- TUFM (Elongation factor Tu, mitochondrial): located in, ISS
- FLAD1 (Bifunctional FAD diphosphatase/FAD synthase): located in, ISS

mitochondrial membrane (cellular component, GO:0031966)
- CLU: located in, ISS
- HSD3B2: located in, ISS

mitochondrial outer membrane (cellular component, GO:0005741)
- ABCB6: located in, ISS
- VDAC2: located in, ISS
- STAR: located in, ISS

mitochondrial prohibitin complex (cellular component, GO:0035632)
- PHB1: part of, ISS

mitochondrion (cellular component, GO:0005739)
- NDUFS1: located in, ISS
- IDH3A (Isocitrate dehydrogenase [NAD] subunit alpha, mitochondrial): located in, ISS
- PARK7: located in, ISS
- OGDH: located in, ISS
- GSTP1: located in, ISS
- IMMT: located in, ISS
- DHFR: located in, ISS
- HSPA9: located in, ISS
- CAD: located in, IDA PMID:15890648
- ABCB6: located in, ISS
- CLU: located in, ISS
- Sucla2 (Succinate--CoA ligase [ADP-forming] subunit beta, mitochondrial): located in, ISS
- DLD: located in, ISS
- PHB1: located in, ISS
- DLST: located in, ISS
- ATP5F1B: located in, ISS
- PRDX5: located in, ISS
- VDAC2: located in, ISS
- HIBADH (3-hydroxyisobutyrate dehydrogenase, mitochondrial): located in, ISS
- TP53: located in, ISS
- HSPA5: located in, ISS
- TUFM: located in, ISS
- ALDH2 (Aldehyde dehydrogenase, mitochondrial): is active in, IDA PMID:8605194; located in, ISS

myofibril (cellular component, GO:0030016)
- MYH7 (Myosin-7): located in, ISS

myosin filament (cellular component, GO:0032982)
- MYH7: located in, ISS

neuron projection (cellular component, GO:0043005)
- RAB13: located in, ISS

neuronal cell body (cellular component, GO:0043025)
- HCFC1: located in, ISS

nuclear body (cellular component, GO:0016604)
- Hipk2: located in, ISS

nuclear envelope (cellular component, GO:0005635)
- DES: located in, ISS

nuclear envelope lumen (cellular component, GO:0005641)
- ALOX5: located in, ISS

nuclear matrix (cellular component, GO:0016363)
- CAD: located in, IDA PMID:15890648
- VIM: located in, ISS
- KRT8: located in, ISS

nuclear membrane (cellular component, GO:0031965)
- ALOX5: located in, ISS
- AMBP: located in, ISS
- ADRA1B: located in, ISS

nucleolus (cellular component, GO:0005730)
- MDM2: located in, ISS

nucleoplasm (cellular component, GO:0005654)
- MDM2: located in, ISS

nucleus (cellular component, GO:0005634)
- MT2: located in, ISS
- PARK7: located in, ISS
- OGDH: located in, ISS
- CDX2 (Homeobox protein CDX-2): located in, ISS
- GSTP1: located in, ISS
- POLD1 (DNA polymerase delta catalytic subunit): located in, ISS
- TAF1: located in, ISS
- UBE2I: located in, ISS
- Aars1: is active in, ISS
- DHFR: located in, ISS
- Lhx1 (LIM/homeobox protein Lhx1): located in, ISS
- CRYAB: located in, ISS
- RRM2: located in, ISS
- NKX2-2 (Homeobox protein Nkx-2.2): located in, ISS
- HCFC1: located in, ISS
- CAD: located in, IDA PMID:15890648
- CRYAA: located in, ISS
- MAZ (Myc-associated zinc finger protein): located in, ISS
- Babam2: located in, ISS
- ACTB: located in, ISS
- Hipk2: located in, ISS
- HSPA4L: located in, ISS
- UBL5: located in, ISS
- CLU: located in, ISS
- TCF15 (Transcription factor 15): located in, ISS
- CDC25C (M-phase inducer phosphatase 3): located in, ISS
- ERBB2: located in, ISS
- NFIB: located in, ISS
- DLD: located in, ISS
- CCNB1: located in, ISS
- PHB1: located in, ISS
- IGHMBP2: located in, ISS; located in, EXP PMID:7665561
- GAPDH: located in, ISS
- ISL1 (Insulin gene enhancer protein ISL-1): located in, ISS
- APOBEC1: located in, ISS
- ESR1: located in, ISS
- DLST: located in, ISS
- SYCP1: located in, ISS
- CASP7: located in, ISS; is active in, ISS
- DES: located in, ISS
- TP53: located in, ISS
- TCF3: located in, ISS
- CCNA2: located in, ISS
- CDK2AP1: located in, ISS
- ADRA1B: located in, ISS
- SYCP3: located in, EXP PMID:7876343
- ZEB1 (Zinc finger E-box-binding homeobox 1): located in, ISS
- RCC1: located in, ISS
- TBP (TATA-box-binding protein): located in, ISS
- MDM2: located in, ISS
- p15INK4b: located in, ISS
- BMAL1: located in, ISS

oligosaccharyltransferase complex (cellular component, GO:0008250)
- DAD1 (Dolichyl-diphosphooligosaccharide--protein glycosyltransferase subunit DAD1): part of, ISS

oxoglutarate dehydrogenase complex (cellular component, GO:0045252)
- OGDH: part of, ISS
- DLD: part of, ISS
- DLST: part of, ISS

perinuclear endoplasmic reticulum lumen (cellular component, GO:0099020)
- CLU: located in, ISS

perinuclear region of cytoplasm (cellular component, GO:0048471)
- inhbb (Inhibin beta B chain): located in, ISS
- ALOX5: located in, ISS
- AANAT: located in, ISS
- C9DFG2: located in, ISS

peroxisomal matrix (cellular component, GO:0005782)
- PRDX5: located in, ISS

peroxisomal membrane (cellular component, GO:0005778)
- HMGCR: located in, ISS

peroxisome (cellular component, GO:0005777)
- IDI1 (Isopentenyl-diphosphate Delta-isomerase 1): located in, IDA PMID:9228075

plasma membrane (cellular component, GO:0005886)
- GJC1 (Gap junction gamma-1 protein): located in, ISS
- PARK7: located in, ISS
- FSHR: located in, ISS
- ADTRP (Androgen-dependent TFPI-regulating protein): located in, ISS
- ZP3: located in, ISS
- HRAS: located in, ISS
- DGKH: located in, ISS
- TACR2 (Substance-K receptor): located in, ISS
- Ace: is active in, ISS; located in, ISS
- PRNP: located in, ISS
- RAB13: located in, ISS
- ENO1: located in, ISS
- PDIA6: located in, ISS
- PRKAR1A (cAMP-dependent protein kinase type I-alpha regulatory subunit): located in, ISS
- ACTB: located in, ISS
- ABCB6: located in, ISS
- ADRB2: located in, EXP PMID:2547766
- ERBB2: located in, ISS
- MC2R (Adrenocorticotropic hormone receptor): located in, ISS
- AMBP: located in, ISS
- PHB1: located in, ISS
- VIM: located in, ISS
- SLC16A7: located in, EXP PMID:7829520; located in, ISS
- CD44: located in, ISS
- ADRA1B: located in, ISS
- GNAS (Guanine nucleotide-binding protein G(s) subunit alpha): located in, ISS
- FFAR1 (Free fatty acid receptor 1): located in, ISS
- GRK2: located in, ISS
- TMED10: located in, ISS
- KCNJ4: located in, ISS
- MARCO (Macrophage receptor MARCO): located in, EXP PMID:10224290

postsynapse (cellular component, GO:0098794)
- GRK2: located in, ISS

postsynaptic membrane (cellular component, GO:0045211)
- KCNJ4: located in, ISS

presynapse (cellular component, GO:0098793)
- PRNP: is active in, IDA PMID:12067470
- GRK2: located in, ISS

protein-containing complex (cellular component, GO:0032991)
- HSPD1: part of, ISS
- Lhx1: part of, ISS
- CRYAB: part of, ISS
- ACTB: part of, ISS
- TCF3: part of, ISS

proton-transporting ATP synthase complex (cellular component, GO:0045259)
- ATP5F1B: part of, ISS

pyruvate dehydrogenase complex (cellular component, GO:0045254)
- PDHB: part of, ISS
- DLD: part of, ISS

recycling endosome (cellular component, GO:0055037)
- RAB13: located in, ISS

recycling endosome membrane (cellular component, GO:0055038)
- RAB13: located in, ISS

ribonucleoprotein complex (cellular component, GO:1990904)
- RPS4X: part of, ISS
- NCL (Nucleolin): part of, ISS

ribosome (cellular component, GO:0005840)
- RPS4X: located in, ISS

sarcolemma (cellular component, GO:0042383)
- DES: located in, ISS

sarcomere (cellular component, GO:0030017)
- MYH7: located in, ISS

sarcoplasmic reticulum lumen (cellular component, GO:0033018)
- HSP90B1: located in, ISS

signaling receptor complex (cellular component, GO:0043235)
- FSHR: part of, ISS
- ADRB2: part of, ISS

site of double-strand break (cellular component, GO:0035861)
- Wrap53: located in, ISS

small ribosomal subunit (cellular component, GO:0015935)
- RPS24: part of, ISS

small-subunit processome (cellular component, GO:0032040)
- RPS4X: part of, ISS

sperm flagellum (cellular component, GO:0036126)
- ODF2: located in, ISS
- TEKT2: is active in, ISS
- TEKT3: is active in, ISS

sperm midpiece (cellular component, GO:0097225)
- ODF2: located in, ISS
- VDAC2: located in, ISS

sperm principal piece (cellular component, GO:0097228)
- ODF2: located in, ISS

synapse (cellular component, GO:0045202)
- ALDH1A1: located in, ISS

telomerase holoenzyme complex (cellular component, GO:0005697)
- Wrap53: part of, ISS

trans-Golgi network (cellular component, GO:0005802)
- RAB13: located in, ISS

trans-Golgi network transport vesicle (cellular component, GO:0030140)
- TMED10: located in, IDA PMID:9527489

transcription factor TFIID complex (cellular component, GO:0005669)
- TAF1: part of, ISS
- TBP: part of, ISS

transcription regulator complex (cellular component, GO:0005667)
- TCF3: part of, ISS
- BMAL1: part of, ISS

vacuolar proton-transporting V-type ATPase, V1 domain (cellular component, GO:0000221)
- ATP6V1A: part of, ISS

1-acylglycerophosphocholine O-acyltransferase activity (molecular function, GO:0047184)
- PRDX6: enables, ISS

3-beta-hydroxy-Delta5-steroid dehydrogenase (NAD+) activity (molecular function, GO:0003854)
- HSD3B1 (3 beta-hydroxysteroid dehydrogenase/Delta 5-->4-isomerase type 1): enables, ISS
- HSD3B2: enables, ISS

3-beta-hydroxysteroid 3-dehydrogenase (NADP+) activity (molecular function, GO:0000253)
- HSD3B1: enables, ISS
- HSD3B3 (NADPH-dependent 3-keto-steroid reductase HSD3B3): enables, EXP PMID:8547173

3-deoxyglucosone dehydrogenase (NAD+) activity (molecular function, GO:0106373)
- ALDH1A1: enables, ISS

3-hydroxyisobutyrate dehydrogenase activity (molecular function, GO:0008442)
- HIBADH: enables, ISS

3-oxo-5-alpha-steroid 4-dehydrogenase (NADP+) activity (molecular function, GO:0047751)
- Srd5a3: enables, ISS

5'-3' DNA helicase activity (molecular function, GO:0043139)
- IGHMBP2: enables, ISS

5'-3' RNA helicase activity (molecular function, GO:0032574)
- IGHMBP2: enables, ISS

5-alpha-androstane-3-beta,17-beta-diol dehydrogenase (NADP+) activity (molecular function, GO:0047024)
- HSD3B1: enables, ISS
- HSD3B3: enables, EXP PMID:8547173

5S rRNA binding (molecular function, GO:0008097)
- MDM2: enables, ISS

A2-type glycerophospholipase activity (molecular function, GO:0004623)
- PRDX6: enables, ISS

ABC-type heme transporter activity (molecular function, GO:0015439)
- ABCB6: enables, ISS

ABC-type transporter activity (molecular function, GO:0140359)
- ABCB6: enables, ISS

ADP phosphatase activity (molecular function, GO:0043262)
- ENTPD5: enables, ISS

AMP kinase activity (molecular function, GO:0004017)
- Ak1: enables, ISS

ATP binding (molecular function, GO:0005524)
- CAD: enables, IDA PMID:11986331
- ABCB6: enables, ISS
- IGHMBP2: enables, ISS
- HARS1: enables, ISS

ATP hydrolysis activity (molecular function, GO:0016887)
- CCT2: enables, ISS
- TCP1: enables, ISS
- HSPA9: enables, ISS
- ACTB: enables, ISS
- ABCB6: enables, ISS
- IGHMBP2: enables, ISS
- HSPA5: enables, IDA PMID:12446677; enables, ISS
- HSP90B1: enables, ISS

ATP-dependent activity, acting on DNA (molecular function, GO:0008094)
- IGHMBP2: enables, ISS

ATP-dependent activity, acting on RNA (molecular function, GO:0008186)
- IGHMBP2: enables, ISS

ATP-dependent diacylglycerol kinase activity (molecular function, GO:0004143)
- DGKH: enables, IDA PMID:8702685

ATPase-coupled monoatomic cation transmembrane transporter activity (molecular function, GO:0019829)
- Abcc8 (ATP-binding cassette sub-family C member 8): enables, IGI with UniProtKB:A0A1S4NYG1, UniProtKB:P70673 (has input rubidium(1+)) PMID:28842488
- A0A1S4NYG1 (ATP-binding cassette sub-family C member 8): enables, IGI with UniProtKB:A0A1U7R319, UniProtKB:P70673 (has input rubidium(1+)) PMID:28842488

CDP phosphatase activity (molecular function, GO:0036384)
- ENTPD5: enables, ISS

DNA binding (molecular function, GO:0003677)
- NFIB: enables, ISS
- TCF3: contributes to, ISS; enables, ISS
- BMAL1: enables, ISS

DNA polymerase activity (molecular function, GO:0034061)
- POLD1: enables, ISS

DNA-binding transcription activator activity, RNA polymerase II-specific (molecular function, GO:0001228)
- NKX6-1 (Homeobox protein Nkx-6.1): enables, IMP PMID:21108535
- NKX2-2: enables, ISS
- TCF3: enables, IDA PMID:11171123

Organism: Mesocricetus auratus
